Organism: Gallus gallus
Source: Gene Ontology annotations
Aspect: molecular function
Evidence codes: IEA electronic annotation

Genes annotated directly (1):
- TRIM25 (tripartite motif containing 25): enables, IEA

GO term: RIG-I binding
Binding to RIG-I, a cytosolic pattern recognition receptor that initiates an antiviral signaling pathway upon binding to viral RNA.
Identifier: GO:0039552
Synonyms: DDX58 binding; DDX58/RIG-I binding
Parent terms: is a signaling receptor binding
